LRCH1
Homo sapiens, miEAA, miRTarBase mature

microRNAs (7):
hsa-miR-4517 hsa-miR-511-5p hsa-miR-5583-3p hsa-miR-587 hsa-miR-654-3p hsa-miR-6830-3p hsa-miR-6884-3p
